Childhood Burkitt Lymphoma
Homo sapiens, Enrichr library DisGeNET

Set type: genes associated with a disease
Resource: https://www.disgenet.org

Genes (27):
- IGH (immunoglobulin heavy locus)
- PIK3CD (phosphatidylinositol-4,5-bisphosphate 3-kinase catalytic subunit delta)
- PIK3CG (phosphatidylinositol-4,5-bisphosphate 3-kinase catalytic subunit gamma)
- BCL2 (BCL2 apoptosis regulator)
- BRCA2 (BRCA2 DNA repair associated)
- IGK (immunoglobulin kappa locus)
- BCL6 (BCL6 transcription repressor)
- IL10 (interleukin 10)
- AKT1 (AKT serine/threonine kinase 1)
- RTEL1 (regulator of telomere elongation helicase 1)
- ICAM1 (intercellular adhesion molecule 1)
- RHOA (ras homolog family member A)
- PARP1 (poly(ADP-ribose) polymerase 1)
- PIK3CA (phosphatidylinositol-4,5-bisphosphate 3-kinase catalytic subunit alpha)
- TP53 (tumor protein p53)
- MIR197 (microRNA 197)
- KIT (KIT proto-oncogene, receptor tyrosine kinase)
- IRAK4 (interleukin 1 receptor associated kinase 4)
- CSF3 (colony stimulating factor 3)
- TLR9 (toll like receptor 9)
- CSF3R (colony stimulating factor 3 receptor)
- TCHP (trichoplein keratin filament binding)
- HSP90AA1 (heat shock protein 90 alpha family class A member 1)
- PIK3CB (phosphatidylinositol-4,5-bisphosphate 3-kinase catalytic subunit beta)
- DLEU1 (deleted in lymphocytic leukemia 1)
- MYC (MYC proto-oncogene, bHLH transcription factor)
- HACE1 (HECT domain and ankyrin repeat containing E3 ubiquitin protein ligase 1)
